alanine racemase activity
Schizosaccharomyces pombe, Gene Ontology annotations

Catalysis of the reaction: L-alanine = D-alanine.

Identifier: GO:0008784
Parent terms: is a amino-acid racemase activity
Aspect: molecular function
Evidence codes: IBA biological aspect of ancestor; IDA direct assay; IEA electronic annotation

Genes annotated directly (2):
- alr1 (alanine racemase Alr1): enables, IDA PMID:11244061; IEA; IBA
- alr2 (alanine racemase Alr2): enables, IEA; IBA
